Organism: Homo sapiens
Source: Human Phenotype Ontology gene annotations

Genes with this phenotype in their diseases (3):
- GP1BB (glycoprotein Ib platelet subunit beta): Bernard-Soulier syndrome (ORPHA:274, very rare)
- GP9 (glycoprotein IX platelet): Bernard-Soulier syndrome (ORPHA:274, very rare)
- GP1BA (glycoprotein Ib platelet subunit alpha): Bernard-Soulier syndrome (ORPHA:274, very rare)

Phenotype: Partially duplicated kidney
The presence of a partially duplicated kidney.
Identifier: HP:0008738
Parent terms: is a Renal duplication
